# hsa-miR-5699-3p

Organism: Homo sapiens
Source: DIANA-TarBase v9

Targets supported by HITS-CLIP (92):
- ABCA2 (ATP binding cassette subfamily A member 2)
- ABCE1 (ATP binding cassette subfamily E member 1)
- ACTG1 (actin gamma 1)
- ADRB1 (adrenoceptor beta 1)
- ANKRD50 (ankyrin repeat domain 50)
- ATP9B (ATPase phospholipid transporting 9B)
- CADM3 (cell adhesion molecule 3)
- CCDC88C (coiled-coil and HOOK domain protein 88C)
- CDH11 (cadherin 11)
- CELSR2 (cadherin EGF LAG seven-pass G-type receptor 2)
- CEP170 (centrosomal protein 170)
- CHL1 (cell adhesion molecule L1 like)
- CIRBP (cold inducible RNA binding protein)
- CNTFR (ciliary neurotrophic factor receptor)
- DAAM2 (dishevelled associated activator of morphogenesis 2)
- DAPK1 (death associated protein kinase 1)
- DDHD2 (DDHD domain containing 2)
- DLGAP1 (DLG associated protein 1)
- DST (dystonin)
- EFNB2 (ephrin B2)
- EIF1 (eukaryotic translation initiation factor 1)
- ELFN2 (extracellular leucine rich repeat and fibronectin type III domain containing 2)
- ELOVL2 (ELOVL fatty acid elongase 2)
- EOMES (eomesodermin)
- EP400 (E1A binding protein p400)
- EPHB1 (EPH receptor B1)
- FAF1 (Fas associated factor 1)
- FAT3 (FAT atypical cadherin 3)
- FAT4 (FAT atypical cadherin 4)
- FOXG1 (forkhead box G1)
- GPI (glucose-6-phosphate isomerase)
- GRAMD1A (GRAM domain containing 1A)
- GTPBP10 (GTP binding protein 10)
- H1-0 (H1.0 linker histone)
- H4C5 (H4 clustered histone 5)
- HACD3 (3-hydroxyacyl-CoA dehydratase 3)
- HNRNPF (heterogeneous nuclear ribonucleoprotein F)
- HUWE1 (HECT, UBA and WWE domain containing E3 ubiquitin protein ligase 1)
- IGFBP7 (insulin like growth factor binding protein 7)
- IMMT (inner membrane mitochondrial protein)
- KDM1A (lysine demethylase 1A)
- LMO3 (LIM domain only 3)
- LMTK3 (lemur tail kinase 3)
- LZIC (leucine zipper and CTNNBIP1 domain containing)
- MAP1B (microtubule associated protein 1B)
- MARCHF9 (membrane associated ring-CH-type finger 9)
- MARK1 (microtubule affinity regulating kinase 1)
- MLLT1 (MLLT1 super elongation complex subunit)
- NAA16 (N-alpha-acetyltransferase 16, NatA auxiliary subunit)
- NCOA6 (nuclear receptor coactivator 6)
- NCOR1 (nuclear receptor corepressor 1)
- NIPSNAP1 (nipsnap homolog 1)
- NKAPD1 (NKAP domain containing 1)
- NNAT (neuronatin)
- NR2E1 (nuclear receptor subfamily 2 group E member 1)
- OSBPL6 (oxysterol binding protein like 6)
- PANK2 (pantothenate kinase 2)
- PCDH1 (protocadherin 1)
- PDGFRA (platelet derived growth factor receptor alpha)
- PHTF2 (putative homeodomain transcription factor 2)
- PLXNA2 (plexin A2)
- PMPCA (peptidase, mitochondrial processing subunit alpha)
- POGK (pogo transposable element derived with KRAB domain)
- POLR2I (RNA polymerase II subunit I)
- PTBP1 (polypyrimidine tract binding protein 1)
- PTPRZ1 (protein tyrosine phosphatase receptor type Z1)
- RAB14 (RAB14, member RAS oncogene family)
- RAB5A (RAB5A, member RAS oncogene family)
- RABGAP1 (RAB GTPase activating protein 1)
- RFTN1 (raftlin, lipid raft linker 1)
- RIMKLB (ribosomal modification protein rimK like family member B)
- RSBN1 (round spermatid basic protein 1)
- SNRNP48 (small nuclear ribonucleoprotein U11/U12 subunit 48)
- SOX11 (SRY-box transcription factor 11)
- STAT3 (signal transducer and activator of transcription 3)
- SUB1 (SUB1 regulator of transcription)
- SUPT16H (SPT16 homolog, facilitates chromatin remodeling subunit)
- SYF2 (SYF2 pre-mRNA splicing factor)
- SYNRG (synergin gamma)
- TACC2 (transforming acidic coiled-coil containing protein 2)
- TASOR (transcription activation suppressor)
- TENM3 (teneurin transmembrane protein 3)
- TGFBRAP1 (transforming growth factor beta receptor associated protein 1)
- TMF1 (TATA element modulatory factor 1)
- TTI1 (TELO2 interacting protein 1)
- TUBA1A (tubulin alpha 1a)
- TUBB4B (tubulin beta 4B class IVb)
- UBA6 (ubiquitin like modifier activating enzyme 6)
- WARS1 (tryptophanyl-tRNA synthetase 1)
- YWHAH (tyrosine 3-monooxygenase/tryptophan 5-monooxygenase activation protein eta)
- ZC3H6 (zinc finger CCCH-type containing 6)
- ZC3H7B (zinc finger CCCH-type containing 7B)
